Organism: Homo sapiens
Source: DisGeNET, all sources
Class: Neoplastic Process

Score 0.3 or more (2):
PTGS2, RHBDF2

Score 0.1 to 0.3 (23):
- KRT6A (keratin 6A)
- KRT16 (keratin 16)
- DKC1 (dyskerin pseudouridine synthase 1)
- GJB2 (gap junction protein beta 2)
- KRT4 (keratin 4)
- KRT5 (keratin 5)
- KRT6B (keratin 6B)
- KRT14 (keratin 14)
- KRT17 (keratin 17)
- MEFV (MEFV innate immunity regulator, pyrin)
- PARN (poly(A)-specific ribonuclease)
- TERC (telomerase RNA component)
- TERT (telomerase reverse transcriptase)
- TP53 (tumor protein p53)
- GJB6 (gap junction protein beta 6)
- TINF2 (TERF1 interacting nuclear factor 2)
- RTEL1 (regulator of telomere elongation helicase 1)
- WRAP53 (WD repeat containing antisense to TP53)
- NOP10 (NOP10 ribonucleoprotein)
- NHP2 (NHP2 ribonucleoprotein)
- ACD (ACD shelterin complex subunit and telomerase recruitment factor)
- USB1 (U6 snRNA biogenesis phosphodiesterase 1)
- CTC1 (CST telomere replication complex component 1)

Score below 0.1, mostly text-mined (119):
- GSTM1 (glutathione S-transferase mu 1)
- GSTT1 (glutathione S-transferase theta 1)
- XRCC1 (X-ray repair cross complementing 1)
- PDPN (podoplanin)
- ALDH1A1 (aldehyde dehydrogenase 1 family member A1)
- NAT2 (N-acetyltransferase 2)
- ATM (ATM serine/threonine kinase)
- CCND1 (cyclin D1)
- CYP1A1 (cytochrome P450 family 1 subfamily A member 1)
- ERBB2 (erb-b2 receptor tyrosine kinase 2)
- ERCC2 (ERCC excision repair 2, TFIIH core complex helicase subunit)
- MMP9 (matrix metallopeptidase 9)
- MT-CO2 (mitochondrially encoded cytochrome c oxidase II)
- NOTCH1 (notch receptor 1)
- SNAI1 (snail family transcriptional repressor 1)
- SOX2 (SRY-box transcription factor 2)
- CD163 (CD163 molecule)
- CD274 (CD274 molecule)
- WWOX (WW domain containing oxidoreductase)
- MIR31 (microRNA 31)
- MTCO2P12 (MT-CO2 pseudogene 12)
- NAT1 (N-acetyltransferase 1)
- ALDH2 (aldehyde dehydrogenase 2 family member)
- APOA1 (apolipoprotein A1)
- FAS (Fas cell surface death receptor)
- FASLG (Fas ligand)
- BAX (BCL2 associated X, apoptosis regulator)
- BCL2 (BCL2 apoptosis regulator)
- BDNF (brain derived neurotrophic factor)
- CD47 (CD47 molecule)
- CD68 (CD68 molecule)
- CDKN1B (cyclin dependent kinase inhibitor 1B)
- CDKN2A (cyclin dependent kinase inhibitor 2A)
- CDKN2B (cyclin dependent kinase inhibitor 2B)
- CEACAM8 (CEA cell adhesion molecule 8)
- CKS1B (CDC28 protein kinase regulatory subunit 1B)
- COX8A (cytochrome c oxidase subunit 8A)
- CPOX (coproporphyrinogen oxidase)
- CYP1B1 (cytochrome P450 family 1 subfamily B member 1)
- CYP2E1 (cytochrome P450 family 2 subfamily E member 1)
- DEFB1 (defensin beta 1)
- DNMT1 (DNA methyltransferase 1)
- DNMT3A (DNA methyltransferase 3 alpha)
- DNMT3B (DNA methyltransferase 3 beta)
- EGFR (epidermal growth factor receptor)
- EZH2 (enhancer of zeste 2 polycomb repressive complex 2 subunit)
- FGF3 (fibroblast growth factor 3)
- GSTM2 (glutathione S-transferase mu 2)
- GSTM3 (glutathione S-transferase mu 3)
- GSTP1 (glutathione S-transferase pi 1)
- IL1B (interleukin 1 beta)
- CXCL8 (C-X-C motif chemokine ligand 8)
- IL17A (interleukin 17A)
- KRT10 (keratin 10)
- LGALS1 (galectin 1)
- LIG4 (DNA ligase 4)
- LYZ (lysozyme)
- SMAD4 (SMAD family member 4)
- MCC (MCC regulator of Wnt signaling pathway)
- MDM2 (MDM2 proto-oncogene)
- MAP3K5 (mitogen-activated protein kinase kinase kinase 5)
- MET (MET proto-oncogene, receptor tyrosine kinase)
- MGMT (O-6-methylguanine-DNA methyltransferase)
- MLH1 (mutL homolog 1)
- MMP2 (matrix metallopeptidase 2)
- NEUROD1 (neuronal differentiation 1)
- NFKBIA (NFKB inhibitor alpha)
- NOS2 (nitric oxide synthase 2)
- NTRK2 (neurotrophic receptor tyrosine kinase 2)
- OGG1 (8-oxoguanine DNA glycosylase)
- PRDX1 (peroxiredoxin 1)
- POLRMT (RNA polymerase mitochondrial)
- RPS6 (ribosomal protein S6)
- SAT1 (spermidine/spermine N1-acetyltransferase 1)
- CXCL11 (C-X-C motif chemokine ligand 11)
- CXCL12 (C-X-C motif chemokine ligand 12)
- SLPI (secretory leukocyte peptidase inhibitor)
- TGFB1 (transforming growth factor beta 1)
- TGM3 (transglutaminase 3)
- TNF (tumor necrosis factor)
- VEGFA (vascular endothelial growth factor A)
- VIM (vimentin)
- AXIN2 (axin 2)
- RIPK2 (receptor interacting serine/threonine kinase 2)
- PROM1 (prominin 1)
- GPRC5A (G protein-coupled receptor class C group 5 member A)
- PRC1 (protein regulator of cytokinesis 1)
- PDLIM7 (PDZ and LIM domain 7)
- CD83 (CD83 molecule)
- COX5A (cytochrome c oxidase subunit 5A)
- DLEC1 (DLEC1 cilia and flagella associated protein)
- ABCB6 (ATP binding cassette subfamily B member 6 (LAN blood group))
- TUBB4B (tubulin beta 4B class IVb)
- NOD1 (nucleotide binding oligomerization domain containing 1)
- MRPL28 (mitochondrial ribosomal protein L28)
- SUB1 (SUB1 regulator of transcription)
- CHEK2 (checkpoint kinase 2)
- SETBP1 (SET binding protein 1)
- IL37 (interleukin 37)
- HPGDS (hematopoietic prostaglandin D synthase)
- NXT1 (nuclear transport factor 2 like export factor 1)
- GAL (galanin and GMAP prepropeptide)
- PIWIL2 (piwi like RNA-mediated gene silencing 2)
- ACKR3 (atypical chemokine receptor 3)
- MAPKAP1 (MAPK associated protein 1)
- TCHP (trichoplein keratin filament binding)
- SLCO6A1 (solute carrier organic anion transporter family member 6A1)
- EGFLAM (EGF like, fibronectin type III and laminin G domains)
- SIRPA (signal regulatory protein alpha)
- SIK1 (salt inducible kinase 1)
- GSTK1 (glutathione S-transferase kappa 1)
- MIR296 (microRNA 296)
- MIR339 (microRNA 339)
- MIR499A (microRNA 499a)
- MIR450B (microRNA 450b)
- MIR1184-1 (microRNA 1184-1)
- SIK1B
- H3P9 (H3 histone pseudogene 9)
- H3P10 (H3 histone pseudogene 10)

Disease: Leukoplakia, Oral
UMLS: C0023532
